Therapeutic Target Database, clinical trial target

Drugs by highest clinical status
Phase 2: HMR59

Function: Acts by binding to the C8 and/or C9 complements of the assembling MAC, thereby preventing incorporation of the multiple copies of C9 required for complete formation of the osmolytic pore. This inhibitor appears to be species-specific. Involved in signal transduction for T-cell activation complexed to a protein tyrosine kinase. Potent inhibitor of the complement membrane attack complex (MAC) action.
Synonyms: Protectin; Membrane attack complex inhibition factor; MSK21; MIRL; MIN3; MIN2; MIN1; MIC11; MEM43 antigen; MACinhibitory protein; MACIP; MACIF; MAC-inhibitory protein; MAC-IP; HRF20; HRF-20; CD59 glycoprotein; 20 kDa homologous restriction factor; 1F5 antigen
Gene: CD59
Target: Membrane inhibitor of reactive lysis (CD59)
